Gene set: PMC6261508 F1
Species: Homo sapiens
Database: Enrichr library PFOCR Pathways 2023
Study: PMC6261508
Set type: genes read from a pathway figure of a published paper
Resource: https://pfocr.wikipathways.org/

Genes (9):
- TSC2 (TSC complex subunit 2)
- TSC1 (TSC complex subunit 1)
- PTEN (phosphatase and tensin homolog)
- DEPDC5 (DEP domain containing 5, GATOR1 subcomplex subunit)
- NPRL2 (NPR2 like, GATOR1 complex subunit)
- RHEB (Ras homolog, mTORC1 binding)
- RICTOR (RPTOR independent companion of MTOR complex 2)
- MTOR (mechanistic target of rapamycin kinase)
- NPRL3 (NPR3 like, GATOR1 complex subunit)
